# Brugada syndrome 7

Organism: Homo sapiens
Source: GenCC gene-disease validity submissions

Genes (1):
- SCN3B (sodium voltage-gated channel beta subunit 3): limited (autosomal dominant, Genomics England PanelApp); limited (unknown, Labcorp Genetics (formerly Invitae)) PMID:20558140 PMID:21051419; limited (autosomal dominant, Labcorp Genetics (formerly Invitae)) PMID:20031595 PMID:20226894

Identifier: MONDO:0013146
